Compound: WAY-604185
Species: Homo sapiens
Database: Probes & Drugs

Targets (6):
- ALDH1A1 (aldehyde dehydrogenase 1 family member A1): biochemical pActivity 4.9
- HPGD (15-hydroxyprostaglandin dehydrogenase): biochemical pActivity 4.8
- IMPA1 (inositol monophosphatase 1): biochemical pActivity 5.0
- KDM4E (lysine demethylase 4E): biochemical pActivity 5.4
- NPSR1 (neuropeptide S receptor 1): biochemical pActivity 4.8
- RXFP1 (relaxin family peptide receptor 1): biochemical pActivity 4.45
